microRNA set: small conductance calcium-activated potassium channel activity (GO:0016286)
Species: Mus musculus
Database: miEAA, GO Annotations indirect mature

microRNAs (7):
mmu-miR-3110-5p mmu-miR-5127 mmu-miR-343 mmu-miR-698-3p mmu-miR-3473c mmu-miR-150-5p mmu-miR-5125
